# GTP EFTU

Organism: Saccharomyces cerevisiae
Source: YeastEnrichr library Pfam Domains 2019
Set type: genes whose proteins contain a domain or belong to a family

Genes (16):
EFT1, EFT2, FUN12, GCD11, GUF1, HBS1, IFM1, MEF1, MEF2, RIA1, SKI7, SNU114, SUP35, TEF1, TEF2, TUF1
